Organism: Homo sapiens
Source: KEA3, PhosD.All library
Content: substrates predicted by PhosD

Predicted substrates (247):
TP73, NR1I2, GTF2E1, RASA1, TEK, RUNX1, VAV1, KMT2A, PDGFRB, PDGFRA, ICAM1, PIK3R1, NR2F2, CBL, NR4A1, TP53, SH2D1A, LCP2, ASAP1, SHC3, LCK, ABI1, RXRA, SHC1, SH3BP2,
TNS4, THRB, VAV3, ZNF423, ABL1, RNF20, SMARCD1, PIAS4, SMARCA4, STAT1, NSD2, FES, SLA2, COP1, TRIM33, LYN, PPARD, STUB1, SH2D1B, MDM4, CRKL, NR1H2, SH2B2, ITSN1, TRIM46,
SART3, PACSIN3, BMI1, RNF141, NR2E3, PACSIN2, STAP2, TYK2, NSD1, SHB, VDR, PACSIN1, RNF8, KAT2B, TRIM28, TRIM55, NR1I3, STAT5A, IL7R, TRIM68, BRD8, ZAP70, NCK1, PLCG1, PTK6,
FYN, BLNK, AR, TNS1, PTPN11, RNPS1, TP63, FLT3, MST1R, SHC4, EP300, GRAP2, LATS2, TRIM21, MAP3K11, PIK3R3, PTPRJ, PSPC1, JADE2, GRB7, IL6ST, SOCS6, PLCG2, PGR, ABL2,
CSK, RNF14, SORBS2, HSH2D, BRD7, MKRN3, EFCAB6, NR2C1, CAPN1, TRAF4, SFPQ, SH3GL2, FGR, LRSAM1, BRCA1, CREBBP, DCC, NR0B2, AXL, CBLB, SRC, INPP5D, FNBP1, MNAT1, TRIM24,
FYB1, RARG, CD33, IGF1R, FLT1, THRA, UBASH3A, SHE, REPS2, NR4A2, ACTN1, RNF40, SLA, NR1H4, SMARCA2, STAT3, SORBS3, IGSF8, SPTAN1, DBNL, UBASH3B, PTPN6, PIK3R2, VAV2, UBQLN4,
RARA, NFKB1, NR0B1, USP39, MYO1E, ITK, NR3C2, SH3KBP1, CSF1R, PPARA, PTPRB, PRMT2, NR2F1, PML, FCGR1A, EPHB1, TRIP10, REL, NONO, SYK, NTRK1, RCHY1, GRB2, SNX18, ESR1,
TAB2, BRD3, ARHGEF7, KDM4A, LRIG1, TAF1, SEMA3B, TUT1, YES1, EPHA8, RARB, FUS, RNF181, ZMIZ1, GATA2, NR3C1, SH3GL3, SYNJ1, BRD2, HCK, CD2AP, TRIM8, NR2F6, CD19, ESR2,
PIAS3, KIT, TRIM32, NR2C2, RUNX2, FLNA, SPTA1, INPPL1, STAT6, MATK, FGFR2, PTPRO, PTPRG, RNF2, OSTF1, NR5A1, STAT5B, BLK, PPARGC1A, EPHA2, KDR, PTPRK, TCF20, CRK, PPARG,
TRAF6, GATA4, SH2D2A, ITSN2, RNF6, SMARCD3, BRD4, KDM5B, EPOR, BTK, MET, STAP1, NCK2, TNK2, SORBS1, SH2D3C, ROBO4, BCAR1, NR1H3, KMT2D, GAS7, RELA

Kinase: PAK6 (p21 (RAC1) activated kinase 6)
